Gene set: SRCR-like domain
Species: Homo sapiens
Database: Harmonizome dataset InterPro Predicted Protein Domain Annotations
Link: https://www.ebi.ac.uk/interpro/entry/IPR017448
Set type: protein domain
Association: protein-protein domain associations by sequence similarity to domain signatures
Measurement: association by computational motif search

Genes (26):
- TMPRSS3 (transmembrane serine protease 3)
- CD163 (CD163 molecule)
- LOXL3 (lysyl oxidase like 3)
- CD5 (CD5 molecule)
- HPN (hepsin)
- TMPRSS4 (transmembrane serine protease 4)
- HHIPL1 (HHIP like 1)
- LOXL4 (lysyl oxidase like 4)
- DMBT1 (deleted in malignant brain tumors 1)
- SCARA5 (scavenger receptor class A member 5)
- CD5L (CD5 molecule like)
- MARCO (macrophage receptor with collagenous structure)
- LGALS3BP (galectin 3 binding protein)
- TMPRSS15 (transmembrane serine protease 15)
- TMPRSS13 (transmembrane serine protease 13)
- TMPRSS5 (transmembrane serine protease 5)
- CD6 (CD6 molecule)
- SSC5D (scavenger receptor cysteine rich family member with 5 domains)
- LOXL2 (lysyl oxidase like 2)
- CFI (complement factor I)
- CORIN (corin, serine peptidase)
- TMPRSS2 (transmembrane serine protease 2)
- SSC4D (scavenger receptor cysteine rich family member with 4 domains)
- PRSS12 (serine protease 12)
- MSR1 (macrophage scavenger receptor 1)
- CD163L1 (CD163 molecule like 1)
